Organism: Homo sapiens
Source: DGIdb

Targets (10):
- FEN1 (flap structure-specific endonuclease 1): DTC
- POLK (DNA polymerase kappa): DTC
- POLH (DNA polymerase eta): DTC
- RECQL (RecQ like helicase): DTC
- ALDH1A1 (aldehyde dehydrogenase 1 family member A1): DTC
- GAA (alpha glucosidase): DTC
- GLS (glutaminase): DTC
- POLB (DNA polymerase beta): DTC
- KDM4E (lysine demethylase 4E): DTC
- POLI (DNA polymerase iota): DTC

Compound: ISOTHYMONIN
